Gene set: GOBP_POSITIVE_REGULATION_OF_MITOCHONDRIAL_OUTER_MEMBRANE_PERMEABILIZATION_INVOLVED_IN_APOPTOTIC_SIGNALING_PATHWAY
Species: Mus musculus
Database: MSigDB 2026.2.Mm, GO biological process
Description: positive regulation of mitochondrial outer membrane permeabilization involved in apoptotic signaling pathway
Exact source: GO:1901030

Members (9):
- Lrrk2 (leucine-rich repeat kinase 2)
- Bak1 (BCL2-antagonist/killer 1)
- Atp5if1 (ATP synthase inhibitory factor subunit 1)
- Siva1 (SIVA1, apoptosis-inducing factor)
- Bok (BCL2-related ovarian killer)
- Zfp13 (zinc finger protein 13)
- Gsk3a (glycogen synthase kinase 3 alpha)
- Gsk3b (glycogen synthase kinase 3 beta)
- Hip1r (huntingtin interacting protein 1 related)
